Gene set: DMBX1
Species: Mus musculus
Database: Enrichr library JASPAR PWM Mouse 2025
Set type: genes with a predicted binding motif of a transcription factor near the promoter
Resource: https://jaspar.elixir.no/

Genes (761):
Aadacl4, Aard, Aatf, Abca4, Abcb5, Abhd11, Acad10, Acad9, Acd, Ackr5, Acox1, Acss2, Actr5, Actr8, Adam20, Adcyap1, Adh7, Adpgk, Agr2, Alg3, Alpk3, Alyref, Angel2, Ankhd1, Ap2m1,
Ap4b1, Apoa2, Apol7a, Apom, Aqr, Arb2a, Arhgap28, Arhgef19, Arid1b, Arl15, Arl4d, Arl9, Arpc2, Arpc3, Artn, Ascl4, Asdurf, Asl, Asxl2, Atg13, Atg4b, Atl3, Atp10b, Atp5f1c, Atp6v1h,
B2m, Banf2, Bccip, Bche, Bcl2a1a, Bcl2l14, Bex4, Brdt, Brinp3, Bub3, Cacna2d4, Calr, Caml, Canx, Casp12, Cavin4, Ccdc107, Ccdc178, Ccdc78, Ccl20, Ccm2, Ccr2, Cct4, Cct6a, Cd200r1,
Cd300lf, Cd3e, Cd47, Cd69, Cdc5l, Cdca7l, Cdk14, Cdk2ap1, Cep57l1, Ces5a, Chia1, Chordc1, Chpf2, Cipc, Ciroz, CKMT1B, CLDN34, Clec1b, CLEC4C, Clta, CNTNAP3C, Col13a1, Coxfa4, Cpne2, Crcp,
Creg2, Cript, Cryz, Csta1, Cwc22, CYP2A7, CYP3A5, CYP4F12, Cyp4v3, Dand5, Dbx1, Dclre1b, Dcn, Dctn3, Dctn6, Dcun1d1, Ddrgk1, Ddx3y, Defa6, DEFB105B, DEFB113, Depdc5, Deptor, Deup1, Dido1,
Dmd, Dmtn, Dmxl2, Dnaaf10, Dnaaf6, Dnah11, Dnah5, Dnajc5, Dnpep, Dohh, Dppa4, Dtd1, Dtx2, Dusp16, Dusp28, Dusp6, Dysf, E4f1, Ear3, Ebag9, Eef1akmt4, Efcab6, Eif1ax, Eif4a3, Elf4,
En1, Epyc, Ercc1, Errfi1, Esrrb, Exosc1, Exph5, Extl3, Fabp9, Fam133b, Fam181b, Fam237a, FAM9B, Fate1, Fbxl12, Fbxo4, Fbxw20, Fbxw9, Fgf10, Flg2, Fmr1, Fpr1, Fpr2, Frrs1, Fsip1,
Gabra6, Gabrr3, Gal3st3, Gale, Galp, Gbp6, Gcnt1, Ggt7, Gid8, Gins3, Glb1l3, Glul, Glyat, Glyatl3, Gnao1, Gngt1, Gpc2, Gpr141, Gpr160, Gpr21, Gpr65, Gpr75, GPR75-ASB3, Grhpr, Gsdmc,
Gzmb, H13, H2ab2, H2ac4, H2al3, H2ax, H2bc13, H2bc4, H4C15, Hamp, Haus3, Havcr1, Hbq1a, Hhla1, Higd1b, Hirip3, Hjv, Hnrnpl, Homer1, Hrnr, Hsd17b6, Hsd3b1, Hspa4l, Ibsp, Idi2,
Ifi211, Ifna7, Il11ra1, Il17rd, Il21, Il31, Imp4, Ino80e, Ipo11, Isca1, Itch, Itpa, Izumo4, Jkamp, Jmjd8, Kcnh8, Kcnk2, Kcnq1, Kctd14, Kctd16, Kdm4c, Kel, KHDC1L, Kif13b, Kif17,
Kifbp, Kifc2, Kin, Klf18, Klk1, Klk12, Klrc1, Kmt5b, Kng1, Knl1, Knstrn, Kpna2, Krtap1-4, KRTAP10-11, KRTAP13-3, KRTAP4-3, KRTAP4-5, Lactb2, Larp4, Leo1, Lgals3, Lgals8, Lhpp, LILRB5, Lima1,
Lnx1, LOC107987479, LOC112694756, Lrit2, Lrit3, Lrrc10, Lrrc43, Lrrc46, Lrrc47, Lsg1, Lsm4, Ly6k, LY6S, Lyrm2, Lyrm9, Mab21l1, Magea10, Mageb18, MAGEC3, Map3k19, Marchf1, Mars2, Mblac1, Mc2r, Mchr1,
Mcts1, Mdc1, Med24, Mep1b, Metap2, Mettl8, Mgam, Mia3, Micu1, Mlip, Mmp13, Mmut, Mob3a, Mobp, Mospd2, Mpp4, Mpz, Mrap, Mrgprx1, Mro, Mrpl10, Mrpl30, Mrpl40, Msantd4, Msantd5,
Msl3l2, Msrb2, Mtch2, Mtcl3, Mterf1a, Mtx3, Mvb12a, Mybbp1a, Naa30, Naif1, Nap1l1, Nat8, Ncapg, Ndst4, Negr1, Nenf, Nherf4, Nhlh2, Niban1, Nif3l1, Nipsnap3a, Nkap, Nlrp1a, NLRP2B, Nlrp4e,
Nlrp9b, Nme9, Nolc1, Nono, Nox3, Npm2, Npr2, Nprl3, Nr1h4, Nrbp1, Nsun6, Ntan1, Ntm, Nubpl, Nudt13, Nudt16, Nufip2, Nup205, Nup37, Nup85, Nupr2, Nutm1, Nxpe4, Nxt2, Oas1b,
Obp2b, Odam, Oosp1, Oplah, Oprm1, Or10a3, Or10ad1, OR10AG1, OR10G2, Or10g9, Or10q1, Or10w1, Or10x1, Or10z1, Or11h4, OR14A2, Or1b1, Or1j4, Or1n1, OR2A1, Or2a14, Or2a5, Or2ag2, OR2AP1, Or2h1,
OR2T5, OR2T7, Or2w1, Or3a1, OR4A16, Or4c11, Or4c12, Or4c15, OR4C16, Or4c3, OR4C45, OR4C46, OR4C6, Or4d10, Or4f17, Or4k2, Or4k5, Or51f1, Or51g1, Or52a5, Or52n2, Or52n4, Or52p1, Or52r1, Or56a3,
Or56a4, OR5AC2, Or5al1, Or5an1, Or5b3, Or5d14, Or5d18, OR5F1, OR5H15, OR5J2, OR5K4, OR5L1, OR5P2, OR5P3, OR5T2, Or5v1, Or6a2, Or6c1, Or6c6, OR7A17, OR7D4, OR7E24, OR7G1, OR7G2, OR7G3,
Or8a1, Or8d1, Or8d2, OR8G3, OR8G5, OR8H3, Or8k1, Or8k3, OR8U1, Or8u3, Or9i1, Or9k2, Osbpl11, Pard3, Parpbp, Pcdha4, Pcdha9, Pcdhb4, Pcdhga6, Pdcd2, Pdgfra, Pdia3, Pex2, Pex6, Pgap3,
Pigf, Pglyrp1, Pgp, Phf11, Phf14, Phf5a, Phgdh, Pi16, Pi4k2b, Pikfyve, Pin4, Pitpnb, Pja1, Pla2g3, Plagl1, Plbd1, Plxna3, Pm20d1, Pmvk, Pno1, Polr1b, Polr1e, Polr3b, Potefam1, Pphln1,
Ppm1a, Ppp1cb, Ppp1r37, Ppp1r9a, Ppp2r3c, Ppt1, PRAMEF7, Prdm10, Prl, Prpf38a, Prpf39, Prph2, Prps1l1, Prr18, Prss2, Prxl2c, Psca, Psd3, Pskh1, Psph, Tep1, Pwwp2b, Pxdn, Pmp22, Pygl,
Pym1, Pyroxd1, Rab11fip3, Rabep2, Radil, Rb1cc1, Rbm12b1, Rbm25, Rbm45, Rbm8a, RBMY1D, Rbpms2, Rdh16, Rec8, REG1B, Rest, Rgs20, Rhbg, Riox2, Rnase12, Rnf144b, Rnf19a, Rnf7, Robo4, Rpgrip1,
Rpl27a, Rpl29, Rpl39, Rplp1, Rps9, Rrp9, Rxfp1, Samd7, Sap18, Sap30bp, Sbds, Scfd1, Scpppq1, Sdhaf1, Selenop, Selenov, Sell, Senp2, Senp7, Septin3, Serinc4, SERPINA1, Serpina1f, SERPINA3, Serpinb11,
SERPINB3, Serpinb6a, Serpinb7, Serpini2, Sf3b6, Sft2d1, Sfxn3, Sh2d5, Shank2, Shmt1, Siglecl1, Sirpb1a, Sirt4, Slc15a2, Slc16a13, Slc16a4, Slc22a3, SLC22A9, Slc24a4, Slc25a14, Slc25a15, Slc26a3, Slc27a5, Slc35a3, Slc38a1,
Slc46a1, SLC60A2, Slc7a8, Slc9a7, SLCO1A2, SLCO1B1, SLFN11, Smim40, Smim7, Smox, Smpd4, Snrnp200, Snrnp70, Snrpc, Snupn, Snx21, Snx3, Spag1, Spam1, Spata17, SPATA31F1, Spats1, Spcs3, SPIN2B, Spink5,
Spmip9, Spns1, Spop, Srsf1, Srsf3, Ssu72, SSX4B, Stab2, Stag3, Styx, Sult2a1, Susd5, Sycp3, Syf2, Syp, Syt3, TAAR8, Taar9, Tab1, Taf1b, TAS2R10, TAS2R13, TAS2R14, Tas2r146-ps1, Tbc1d19,
Tbc1d21, Tceal1, Tceal6, TCL1B, TCP10L, Tecrl, Tekt2, Ten1, Terf1, Tes, Tex35, Tex51, Thnsl2, Thyn1, TIMM23B, Tlcd3b, Tle6, Tm9sf4, Tmem145, TMEM191B, Tmem216, Tmem276, Tmem42, Tmt1a, Tnmd,
Tnr, Topbp1, Tox4, Tpgs1, Tril, Trim13, Trim28, Trim32, Trim5, Trp53inp2, Tspan32, Tspyl4, Ttc23, Ttc23l, Ttc33, Ttc9c, Tuba1b, Tulp2, Twnk, Tyms, Tyw1, Ube2s, Ubl4a, Uggt2, UGT1A3,
Ugt1a6a, Ugt1a7c, Ugt2a2, Ugt3a2, Unc13d, Unc93b1, Upb1, Uqcrc2, Urod, Uros, Usp48, Usp49, UTP14C, VN1R4, VN1R5, Vpreb3, Vrtn, Vsnl1, Vwa5a, Washc3, Wdr20, Wdr24, Wdr33, Yipf5, Ythdc1,
Ythdc2, Zbbx, Zcchc10, Zcchc13, Zcchc9, Zcrb1, Zdhhc12, Zdhhc16, Zdhhc6, Zfand6, Zfp106, Zfp143, Zfp296, Zfp382, Zfp426, Zfp57, Zfp62, Zfp639, Zfp691, Zfp865, Zftraf1, Zfyve27, Zkscan5, ZNF34, ZNF429,
ZNF561, ZNF582, ZNF7, ZNF724, ZNF780A, ZNF845, Znhit2, Znhit3, Znrf1, Zpbp, Zrsr2
